Set: BLEOMYCIN
Organism: Homo sapiens
Source: Harmonizome dataset DGIdb Drug Targets 2026
Set type: drug
Association: protein-drug associations by data aggregation and curation
Measurement: association by data aggregation
A glycopeptide antibiotic produced by the bacterium Streptomyces verticillus. The term, 'bleomycin' refers to a family of structurally related compounds. When used as an anti-cancer agent, the chemotherapeutical forms are primarily bleomycin A2 and B2. (Chemical Entities of Biological Interest Ontology, CHEBI_22907)
Link: https://dgidb.org/results?searchType=drug&searchTerms=BLEOMYCIN

Genes (16):
- LIG1 (DNA ligase 1)
- BLMH (bleomycin hydrolase)
- SMAD2 (SMAD family member 2)
- ADK (adenosine kinase)
- CCL17 (C-C motif chemokine ligand 17)
- GJA1 (gap junction protein alpha 1)
- GSTM1 (glutathione S-transferase mu 1)
- AFP (alpha fetoprotein)
- F2R (coagulation factor II thrombin receptor)
- IFNG (interferon gamma)
- CTLA4 (cytotoxic T-lymphocyte associated protein 4)
- PLAU (plasminogen activator, urokinase)
- MAPK8 (mitogen-activated protein kinase 8)
- WRN (WRN RecQ like helicase)
- BRCA1 (BRCA1 DNA repair associated)
- NFE2L2 (NFE2 like bZIP transcription factor 2)
